Gene set: LINC02041
Species: Homo sapiens
Database: Enrichr library lncHUB lncRNA Co-Expression
Set type: genes whose expression correlates most with the named gene across public RNA-seq samples
Resource: https://amp.pharm.mssm.edu/lnchub/

Genes (100):
- ABHD3 (abhydrolase domain containing 3, phospholipase)
- ALG3 (ALG3 alpha-1,3- mannosyltransferase)
- ANXA4 (annexin A4)
- ARL6 (ARF like GTPase 6)
- ATP6V0A4 (ATPase H+ transporting V0 subunit a4)
- ATP6V0D2 (ATPase H+ transporting V0 subunit d2)
- ATP6V1A (ATPase H+ transporting V1 subunit A)
- ATP6V1B1 (ATPase H+ transporting V1 subunit B1)
- ATP6V1G3 (ATPase H+ transporting V1 subunit G3)
- BACE2 (beta-secretase 2)
- BAIAP2L1 (BAR/IMD domain containing adaptor protein 2 like 1)
- BSND (barttin CLCNK type accessory subunit beta)
- C12orf75 (chromosome 12 open reading frame 75)
- CCDC68 (coiled-coil domain containing 68)
- CD9 (CD9 molecule)
- CLNK (cytokine dependent hematopoietic cell linker)
- CNGB3 (cyclic nucleotide gated channel subunit beta 3)
- CNTNAP5 (contactin associated protein family member 5)
- COMMD8 (COMM domain containing 8)
- CR1L (complement C3b/C4b receptor 1 like)
- CRB3 (crumbs cell polarity complex component 3)
- CYCS (cytochrome c, somatic)
- CYSTM1 (cysteine rich transmembrane module containing 1)
- DEFB1 (defensin beta 1)
- DMRT2 (doublesex and mab-3 related transcription factor 2)
- DSG2 (desmoglein 2)
- DUSP15 (dual specificity phosphatase 15)
- EIF5A2 (eukaryotic translation initiation factor 5A2)
- EPS8 (EGFR pathway substrate 8, signaling adaptor)
- ERP27 (endoplasmic reticulum protein 27)
- FGF9 (fibroblast growth factor 9)
- FOXI1 (forkhead box I1)
- FOXI2 (forkhead box I2)
- GPRC6A (G protein-coupled receptor class C group 6 member A)
- HCCS (holocytochrome c synthase)
- HEPACAM2 (HEPACAM family member 2)
- HSD11B2 (hydroxysteroid 11-beta dehydrogenase 2)
- INAVA (innate immunity activator)
- KBTBD12 (kelch repeat and BTB domain containing 12)
- KIF21A (kinesin family member 21A)
- KLK15 (kallikrein related peptidase 15)
- KRTAP5-8 (keratin associated protein 5-8)
- LAMB4 (laminin subunit beta 4)
- LIN7A (lin-7 cell polarity scaffold A)
- LIPT2 (lipoyl(octanoyl) transferase 2)
- LOC107983987 (small integral membrane protein 34B)
- LRRC14B (leucine rich repeat containing 14B)
- MAP3K13 (mitogen-activated protein kinase kinase kinase 13)
- MAP3K21 (mitogen-activated protein kinase kinase kinase 21)
- MECOM (MDS1 and EVI1 complex locus)
- MIX23 (mitochondrial matrix import factor 23)
- MOB1B (MOB kinase activator 1B)
- MRPL3 (mitochondrial ribosomal protein L3)
- MUC20 (mucin 20, cell surface associated)
- NCEH1 (neutral cholesterol ester hydrolase 1)
- NDUFB5 (NADH:ubiquinone oxidoreductase subunit B5)
- NKX6-1 (NK6 homeobox 1)
- NMD3 (NMD3 ribosome export adaptor)
- NSUN7 (NOP2/Sun RNA methyltransferase family member 7)
- OR1L8 (olfactory receptor family 1 subfamily L member 8)
- OXCT1 (3-oxoacid CoA-transferase 1)
- PACRG (parkin coregulated)
- PDCD10 (programmed cell death 10)
- PLA2G4F (phospholipase A2 group IVF)
- PLCG2 (phospholipase C gamma 2)
- PLCL2 (phospholipase C like 2)
- POLR2H (RNA polymerase II, I and III subunit H)
- POU2AF3 (POU class 2 homeobox associating factor 3)
- PRKAG2 (protein kinase AMP-activated non-catalytic subunit gamma 2)
- PRKCI (protein kinase C iota)
- PTPN3 (protein tyrosine phosphatase non-receptor type 3)
- PVALB (parvalbumin)
- RAB40B (RAB40B, member RAS oncogene family)
- RNF152 (ring finger protein 152)
- RNF7 (ring finger protein 7)
- RTP2 (receptor transporter protein 2)
- RTP4 (receptor transporter protein 4)
- SCIN (scinderin)
- SDCBP2 (syndecan binding protein 2)
- SDHD (succinate dehydrogenase complex subunit D)
- SGPP2 (sphingosine-1-phosphate phosphatase 2)
- SLC16A7 (solute carrier family 16 member 7)
- SLC49A4 (solute carrier family 49 member 4)
- SLC4A9 (solute carrier family 4 member 9)
- SMIM34 (small integral membrane protein 34)
- SMURF1 (SMAD specific E3 ubiquitin protein ligase 1)
- STAP1 (signal transducing adaptor family member 1)
- SULT1C2 (sulfotransferase family 1C member 2)
- SYT10 (synaptotagmin 10)
- TBC1D1 (TBC1 domain family member 1)
- TBC1D14 (TBC1 domain family member 14)
- TFG (trafficking from ER to golgi regulator)
- THSD7A (thrombospondin type 1 domain containing 7A)
- TMEM116 (transmembrane protein 116)
- TMEM213 (transmembrane protein 213)
- TMEM38A (transmembrane protein 38A)
- TMEM41A (transmembrane protein 41A)
- TMEM51 (transmembrane protein 51)
- WDR72 (WD repeat domain 72)
- ZDHHC23 (zDHHC palmitoyltransferase 23)
